# disulfide oxidoreductase activity

Organism: Homo sapiens
Source: miEAA, miRPathDB GO Molecular function mature

microRNAs (3):
- hsa-miR-378a-3p
- hsa-miR-193b-5p
- hsa-miR-422a
